Organism: Homo sapiens
Source: miEAA, miRWalk GO mature

microRNAs (320):
hsa-miR-449b-5p, hsa-miR-34b-3p, hsa-miR-98-5p, hsa-miR-142-3p, hsa-miR-27b-5p, hsa-miR-200a-3p, hsa-miR-135b-5p, hsa-miR-99b-3p, hsa-miR-15a-5p, hsa-miR-187-3p, hsa-miR-30c-5p, hsa-miR-346, hsa-miR-223-3p, hsa-let-7b-5p, hsa-miR-375-3p, hsa-miR-483-3p, hsa-miR-455-5p, hsa-miR-760, hsa-miR-766-3p, hsa-miR-361-5p, hsa-miR-28-3p, hsa-miR-10a-3p, hsa-miR-34c-5p, hsa-miR-550a-3p, hsa-miR-124-3p,
hsa-miR-196b-5p, hsa-miR-301b-3p, hsa-miR-20a-5p, hsa-miR-15a-3p, hsa-miR-335-5p, hsa-miR-206, hsa-miR-23a-3p, hsa-miR-193a-5p, hsa-miR-1229-3p, hsa-miR-454-3p, hsa-miR-485-3p, hsa-miR-429, hsa-miR-449c-5p, hsa-miR-590-3p, hsa-miR-193a-3p, hsa-miR-34a-5p, hsa-miR-30a-3p, hsa-miR-421, hsa-miR-2110, hsa-miR-197-3p, hsa-miR-34b-5p, hsa-miR-196a-5p, hsa-miR-26b-5p, hsa-miR-29c-5p, hsa-miR-409-3p,
hsa-miR-376a-3p, hsa-miR-941, hsa-miR-200c-3p, hsa-miR-1224-3p, hsa-miR-3177-3p, hsa-miR-548b-3p, hsa-miR-433-3p, hsa-miR-559, hsa-miR-377-3p, hsa-miR-193b-3p, hsa-miR-628-3p, hsa-miR-324-3p, hsa-miR-7-1-3p, hsa-miR-146b-5p, hsa-miR-33a-5p, hsa-miR-22-5p, hsa-let-7d-5p, hsa-miR-1301-3p, hsa-miR-217-5p, hsa-miR-1260a, hsa-let-7i-5p, hsa-miR-1226-3p, hsa-miR-18a-5p, hsa-miR-221-3p, hsa-miR-708-5p,
hsa-miR-499a-5p, hsa-miR-3928-3p, hsa-miR-127-3p, hsa-miR-769-5p, hsa-miR-29c-3p, hsa-miR-133b, hsa-miR-491-5p, hsa-miR-1250-5p, hsa-let-7f-5p, hsa-miR-20b-5p, hsa-miR-10b-5p, hsa-miR-340-5p, hsa-miR-532-5p, hsa-miR-143-3p, hsa-miR-1226-5p, hsa-miR-877-5p, hsa-let-7a-3p, hsa-miR-93-3p, hsa-miR-210-3p, hsa-miR-505-3p, hsa-miR-198, hsa-mir-877, hsa-miR-502-3p, hsa-miR-138-5p, hsa-miR-125a-5p,
hsa-miR-338-3p, hsa-miR-562, hsa-miR-3176, hsa-miR-181a-2-3p, hsa-miR-32-5p, hsa-miR-204-5p, hsa-miR-330-5p, hsa-miR-302d-3p, hsa-miR-345-5p, hsa-miR-101-3p, hsa-miR-625-5p, hsa-miR-502-5p, hsa-miR-605-5p, hsa-miR-194-5p, hsa-miR-103a-3p, hsa-miR-92a-3p, hsa-miR-151a-5p, hsa-miR-9-3p, hsa-miR-199b-5p, hsa-miR-940, hsa-miR-30b-5p, hsa-miR-150-5p, hsa-miR-802, hsa-miR-450b-5p, hsa-miR-301a-3p,
hsa-miR-424-5p, hsa-miR-423-5p, hsa-miR-224-5p, hsa-miR-96-5p, hsa-miR-339-5p, hsa-miR-188-5p, hsa-miR-132-3p, hsa-miR-425-5p, hsa-miR-455-3p, hsa-miR-140-5p, hsa-miR-671-5p, hsa-miR-199a-3p, hsa-miR-125b-2-3p, hsa-miR-31-5p, hsa-miR-107, hsa-miR-3157-5p, hsa-miR-205-5p, hsa-miR-144-3p, hsa-let-7c, hsa-miR-362-5p, hsa-miR-510-5p, hsa-miR-195-5p, hsa-miR-146a-5p, hsa-miR-324-5p, hsa-miR-137-3p,
hsa-miR-10a-5p, hsa-miR-1-3p, hsa-miR-362-3p, hsa-miR-106b-3p, hsa-miR-148b-5p, hsa-miR-99b-5p, hsa-miR-615-3p, hsa-miR-208a-3p, hsa-miR-182-5p, hsa-miR-135a-5p, hsa-miR-30d-5p, hsa-let-7c-5p, hsa-miR-199a-5p, hsa-miR-149-5p, hsa-miR-21-5p, hsa-miR-216a-5p, hsa-miR-214-3p, hsa-miR-504-5p, hsa-miR-424-3p, hsa-miR-448, hsa-miR-520h, hsa-miR-17-5p, hsa-miR-603, hsa-miR-216b-5p, hsa-miR-320a-3p,
hsa-miR-1296-5p, hsa-miR-181b-5p, hsa-miR-141-3p, hsa-miR-629-3p, hsa-miR-376a-5p, hsa-miR-9-5p, hsa-miR-30c-2-3p, hsa-miR-23b-3p, hsa-miR-1260b, hsa-miR-326, hsa-miR-130b-3p, hsa-miR-148b-3p, hsa-miR-181d-5p, hsa-miR-186-5p, hsa-miR-191-5p, hsa-miR-122-5p, hsa-miR-1224-5p, hsa-miR-152-3p, hsa-miR-328-3p, hsa-miR-92b-3p, hsa-miR-548aa, hsa-miR-425-3p, hsa-miR-30a-5p, hsa-miR-145-5p, hsa-miR-17-3p,
hsa-miR-92a-1-5p, hsa-miR-24-3p, hsa-miR-129-5p, hsa-miR-598-3p, hsa-miR-106a-5p, hsa-miR-302b-3p, hsa-miR-29b-3p, hsa-miR-221-5p, hsa-miR-331-3p, hsa-miR-675-5p, hsa-miR-671-3p, hsa-miR-181a-5p, hsa-miR-16-5p, hsa-miR-21-3p, hsa-miR-1287-5p, hsa-miR-99a-5p, hsa-miR-125b-5p, hsa-mir-31, hsa-miR-874-3p, hsa-miR-484, hsa-miR-378c, hsa-miR-365a-3p, hsa-miR-130a-3p, hsa-miR-330-3p, hsa-let-7g-5p,
hsa-miR-503-5p, hsa-miR-505-5p, hsa-miR-125a-3p, hsa-miR-30e-5p, hsa-miR-15b-5p, hsa-miR-29a-3p, hsa-miR-215-5p, hsa-miR-222-3p, hsa-miR-935, hsa-miR-337-3p, hsa-miR-877-3p, hsa-miR-30b-3p, hsa-miR-183-5p, hsa-miR-19b-3p, hsa-miR-30e-3p, hsa-miR-378a-3p, hsa-miR-374a-5p, hsa-miR-130b-5p, hsa-miR-133a-3p, hsa-miR-1303, hsa-miR-501-5p, hsa-miR-18b-5p, hsa-miR-27a-3p, hsa-miR-218-5p, hsa-miR-22-3p,
hsa-miR-7-5p, hsa-miR-140-3p, hsa-let-7e-5p, hsa-miR-200b-3p, hsa-miR-203a-3p, hsa-miR-181a-3p, hsa-miR-92b-5p, hsa-miR-155-5p, hsa-miR-28-5p, hsa-miR-320c, hsa-miR-148a-3p, hsa-miR-139-5p, hsa-miR-212-3p, hsa-miR-296-3p, hsa-miR-192-5p, hsa-miR-25-3p, hsa-miR-652-3p, hsa-miR-378a-5p, hsa-miR-532-3p, hsa-miR-106b-5p, hsa-miR-422a, hsa-miR-500a-5p, hsa-miR-320b, hsa-miR-211-5p, hsa-miR-1225-3p,
hsa-miR-30c-1-3p, hsa-miR-181c-5p, hsa-miR-126-3p, hsa-miR-27b-3p, hsa-miR-451a, hsa-miR-1180-3p, hsa-miR-128-3p, hsa-miR-151a-3p, hsa-miR-488-5p, hsa-miR-93-5p, hsa-miR-185-3p, hsa-miR-26a-5p, hsa-miR-769-3p, hsa-miR-449a, hsa-miR-744-5p, hsa-miR-373-3p, hsa-miR-1914-3p, hsa-miR-100-5p, hsa-miR-522-3p, hsa-miR-497-5p, hsa-miR-372-3p, hsa-miR-185-5p, hsa-miR-153-3p, hsa-miR-19a-3p, hsa-miR-374b-5p,
hsa-miR-1914-5p, hsa-miR-331-5p, hsa-miR-542-5p, hsa-miR-548d-3p, hsa-miR-1236-3p, hsa-miR-361-3p, hsa-miR-18a-3p, hsa-miR-340-3p, hsa-miR-302c-3p, hsa-miR-342-3p, hsa-miR-342-5p, hsa-miR-542-3p, hsa-miR-423-3p, hsa-miR-637, hsa-miR-149-3p, hsa-miR-184, hsa-miR-33b-5p, hsa-let-7a-5p, hsa-miR-495-3p, hsa-miR-663a

microRNA set: GO0006351 transcription dna dependent
